# oxygen transport

Organism: Sus scrofa
Source: Gene Ontology annotations
Aspect: biological process
Evidence codes: IBA biological aspect of ancestor; IEA electronic annotation

The directed movement of oxygen (O2) into, out of or within a cell, or between cells, by means of some agent such as a transporter or pore.

Genes annotated directly (3):
- A0A287BS91: involved in, IBA
- NGB (neuroglobin): involved in, IBA
- CYGB (cytoglobin): involved in, IEA

Genes annotated directly: involved in, IEA; IBA (11):
F1RII5, HBA, HBB, HBE1, HBM, HBQ1, HBZ, LOC110259958, MB, P02009, P04246

Identifier: GO:0015671
Parent terms: is a gas transport
